resistance to chemicals: decreased (triazoles)
Saccharomyces cerevisiae S288C, Saccharomyces Genome Database phenotype annotations

Parent terms: is a resistance to chemicals: decreased

Genes whose perturbation gives this phenotype (37):
- APL2 (Apl2p): null, homozygous diploid, systematic mutation set PMID:24360837
- APS1 (Aps1p): null, homozygous diploid, systematic mutation set PMID:24360837
- DAP1 (Dap1p): null, homozygous diploid, systematic mutation set PMID:24360837
- DDE1 (Dde1p): null, homozygous diploid, systematic mutation set PMID:24360837
- ERG11 (sterol 14-demethylase): null, heterozygous diploid, systematic mutation set PMID:24360837
- GAL11 (Gal11p): null, heterozygous diploid, systematic mutation set PMID:24360837
- GCN2 (serine/threonine-protein kinase GCN2): null, homozygous diploid, systematic mutation set PMID:24360837
- GCN3 (translation initiation factor eIF2B subunit alpha): null, homozygous diploid, systematic mutation set PMID:24360837
- GCS1 (GTPase-activating protein GCS1): null, homozygous diploid, systematic mutation set PMID:24360837
- GYP1 (GTPase-activating protein GYP1): null, homozygous diploid, systematic mutation set PMID:24360837
- HXT12 (pseudo): null, homozygous diploid, systematic mutation set PMID:24360837
- IRE1 (bifunctional endoribonuclease/protein kinase IRE1): null, homozygous diploid, systematic mutation set PMID:24360837
- IRS4 (Irs4p): null, heterozygous diploid, systematic mutation set PMID:24360837
- LAA1 (AP-1 complex accessory protein LAA1): null, homozygous diploid, systematic mutation set PMID:24360837
- MIL1 (Mil1p): null, homozygous diploid, systematic mutation set PMID:24360837
- NCP1 (NADPH--hemoprotein reductase): null, heterozygous diploid, systematic mutation set PMID:24360837
- NRP1 (Nrp1p): null, heterozygous diploid, systematic mutation set PMID:24360837
- PDR1 (drug-responsive transcription factor PDR1): null, heterozygous diploid, systematic mutation set PMID:24360837
- PDR16 (phosphatidylinositol transporter): null, heterozygous diploid, systematic mutation set PMID:24360837; null, homozygous diploid, systematic mutation set PMID:24360837
- PDR17 (phosphatidylinositol transporter): null, homozygous diploid, systematic mutation set PMID:24360837
- SEC4 (Rab family GTPase SEC4): null, heterozygous diploid, systematic mutation set PMID:24360837
- SET6 (Set6p): null, heterozygous diploid, systematic mutation set PMID:24360837
- SPT7 (SAGA histone acetyltransferase complex subunit SPT7): null, heterozygous diploid, systematic mutation set PMID:24360837
- SSE1 (adenyl-nucleotide exchange factor SSE1): null, heterozygous diploid, systematic mutation set PMID:24360837
- TDA10 (putative ATP-dependent kinase): null, heterozygous diploid, systematic mutation set PMID:24360837
- TRS33 (Trs33p): null, homozygous diploid, systematic mutation set PMID:24360837
- TVP18 (Tvp18p): null, heterozygous diploid, systematic mutation set PMID:24360837; null, homozygous diploid, systematic mutation set PMID:24360837
- UPC2 (Upc2p): null, homozygous diploid, systematic mutation set PMID:24360837
- YDR271C: null, heterozygous diploid, systematic mutation set PMID:24360837
- YDR467C: null, heterozygous diploid, systematic mutation set PMID:24360837
- YLR171W: null, homozygous diploid, systematic mutation set PMID:24360837
- YOR131C (putative haloacid dehalogenase-like hydrolase): null, heterozygous diploid, systematic mutation set PMID:24360837
- YOR325W: null, heterozygous diploid, systematic mutation set PMID:24360837
- YOR333C: null, heterozygous diploid, systematic mutation set PMID:24360837
- YOR345C: null, heterozygous diploid, systematic mutation set PMID:24360837
- YOR366W: null, heterozygous diploid, systematic mutation set PMID:24360837
- YPR089W (uncharacterized protein): null, homozygous diploid, systematic mutation set PMID:24360837
